Cell type: Myeloid cell, Fetus
Species: Homo sapiens
Database: CellMarker 2.0
Cell Ontology: CL:0000763
Papers: Early-Life Compartmentalization of Immune Cells in Human Fetal Tissues Revealed by High-Dimensional Mass Cytometry. Frontiers in immunology 2019 (PMID 31474997)
Tissue: Fetus
Condition: normal

Marker genes (1):
- CD163 (CD163 molecule): experiment (PMID 31474997)
